Organism: Sus scrofa
Source: Gene Ontology annotations
Aspect: molecular function
Evidence codes: IEA electronic annotation

Genes annotated directly (1):
- NAT9 (N-acetyltransferase 9): enables, IEA

GO term: tubulin N-terminal-methionine acetyltransferase activity
Catalysis of the reaction: acetyl-CoA + N-terminal L-methionyl-[tubulin] = CoA + H+ + N-terminal N(alpha)-acetyl-L-methionyl-[tubulin]. The N-terminus of both alpha- and beta-tubulin are acetylated.
Identifier: GO:0120519
Synonyms: tubulin N-terminal N-acetyltransferase activity
Parent terms: is a protein-N-terminal amino-acid acetyltransferase activity
